HDAC1
Homo sapiens, miEAA, NPInter mature

microRNAs (29):
- hsa-miR-1253
- hsa-miR-1298-5p
- hsa-miR-1304-5p
- hsa-miR-1324
- hsa-miR-135a-5p
- hsa-miR-135b-3p
- hsa-miR-185-3p
- hsa-miR-194-3p
- hsa-miR-216a-3p
- hsa-miR-28-3p
- hsa-miR-3121-3p
- hsa-miR-3139
- hsa-miR-3190-5p
- hsa-miR-34a-3p
- hsa-miR-34b-3p
- hsa-miR-34c-3p
- hsa-miR-373-3p
- hsa-miR-4261
- hsa-miR-4284
- hsa-miR-4306
- hsa-miR-449a
- hsa-miR-449b-3p
- hsa-miR-449c-3p
- hsa-miR-570-3p
- hsa-miR-615-3p
- hsa-miR-616-3p
- hsa-miR-633
- hsa-miR-647
- hsa-miR-708-3p
